Gene list: cep57
Species: Homo sapiens
Database: Harmonizome dataset GeneRIF Biological Term Annotations
Description: centrosomal protein 57kDa. This gene encodes a cytoplasmic protein called Translokin. This protein localizes to the centrosome and has a function in microtubular stabilization. The N-terminal half of this protein is required for its centrosome localization and for its multimerization, and the C-terminal half is required for nucleating, bundling and anchoring microtubules to the centrosomes. This protein specifically interacts with fibroblast growth factor 2 (FGF2), sorting nexin 6, Ran-binding protein M and the kinesins KIF3A and KIF3B, and thus mediates the nuclear translocation and mitogenic activity of the FGF2. It also interacts with cyclin D1 and controls nucleocytoplasmic distribution of the cyclin D1 in quiescent cells. This protein is crucial for maintaining correct chromosomal number during cell division. Mutations in this gene cause mosaic variegated aneuploidy syndrome, a rare autosomal recessive disorder. Multiple alternatively spliced transcript variants encoding different isoforms have been identified. [provided by RefSeq, Aug 2011] (NCBI Entrez Gene Database, 9702)
Set type: biological term
Association: gene-biological term associations from literature-supported statements describing functions of genes
Measurement: association by literature curation

Genes (3):
- CEP152 (centrosomal protein 152)
- CEP57 (centrosomal protein 57)
- CEP63 (centrosomal protein 63)
